Organism: Homo sapiens
Source: Harmonizome dataset Pathway Commons Protein-Protein Interactions
Set type: interacting protein
Association: protein-protein associations from low-throughput or high-throughput protein-protein interaction data
Measurement: association by data aggregation

Genes (416):
MELK, VPS35, DKC1, RPL7, HNRNPR, WDR26, BARD1, FN3K, STAT1, RPS17, ARHGEF12, TAB1, SPINDOC, SF3B2, COPRS, SYK, NONO, ARHGAP17, ACTC1, MYH10, DCD, CCNE1, XRCC6, CAPZA2, CDKN1A,
ATF2, PFKFB3, SUMO1, CCNE2, CSK, CKS1B, CDK5, EFTUD2, NOLC1, HNRNPA0, CDKN2D, WDR77, SOCS1, ERH, RPL4, KRT18, HNRNPM, RPS8, HSPA6, HSP90AB1, CENPF, H2BC17, RPS19, PKMYT1, FASN,
SOCS5, AURKA, MAPK3, MYOCD, SDHA, RPLP0, SRPK2, PAK5, TAOK3, RNF2, SFPQ, CDK9, HSPA1L, CSNK2B, CDKN1C, HRNR, TYK2, NQO2, CDKN2B, PHKA2, CSNK2A1, JAK1, PDX1, RPS6, LSM14A,
ARHGAP21, SH3GL3, NLK, SPIN3, BMPR1A, CTNND1, UBB, CFL1, NUCLEOLIN, EIF2AK1, HSPA8, MAP2K4, RBL2, CDKN2A, RPL30, SNRPD2, TUBB4B, SIK2, ARR3, DGKE, ZRANB2, RPL31, PPM1A, POTEKP, DYRK1A,
MAP3K4, UBR5, ACTG2, PLCG1, EIF4B, HNRNPC, IRF7, MYLK, XRCC5, HNRNPK, HTATSF1, HNRNPF, PRKCD, RPL19, HNRNPH2, TBK1, ARHGAP9, TTN, ILF3, AP3D1, CLK1, CLIC1, PTPN18, NEK9, SPEG,
CSN2, EPHA1, PPP2R5E, SKP1, DDX5, TUBA4A, MYO1C, ULK3, CDKN1B, MAP2K7, HSPA1B, HNRNPD, EPHB2, TMPO, ALK, YBX3, RPL35, CSNK1A1, SPTAN1, CCNH, MAP3K1, NEK11, GAPDH, TUBB4A, HNRNPH1,
MTA3, SF3B1, BCLAF1, RAB35, SDC3, SPTBN1, TERF1, YWHAG, PDLIM5, PKM, TCOF1, PRP4K, FLNA, TUBB3, DOK2, GAK, RPL21, RPS6KA1, PIK3C2A, C2CD5, BSN, MARK2, DYNC1H1, GOLGA2, NCK2,
PTPRK, MAPK1, CLTA, AFDN, PRPF3, ANXA2, TMX1, HSPA5, PPP1R12A, JAK2, MAPK8IP3, CAPZA1, YES1, POLR1F, ADAM28, EIF3J, MAP3K14, NPM1, S100A9, RPL14, MOB1A, NOP56, CDC37, NSUN5, PRMT5,
CDK2, RPS4X, KRT74, CSNK1D, CREBBP, ARHGEF6, PDE4D, CCNA2, NTRK1, SIK3, LYN, GSK3B, CSNK2A2, TMOD3, LIMA1, PAK4, CLTB, TUBA3C, NAP1L1, YBX1, ACTN4, DOK1, RAD17, RPL6, SHC1,
PIK3R2, UBASH3A, PRKCB, LRP11, MAP4K2, FER, TUBA1C, MCM3, SPIN1, SLK, HNRNPU, G3BP2, MAP3K5, RPL28, RPL22, PPP2R1A, JAK3, HDAC2, STK38, YWHAB, ABL2, MEP1B, CPNE1, YWHAE, RPA1,
ALYREF, RPL36, TNIK, RPS3, PABPC1, VIM, VCP, SCYL2, CDKN2C, MYL6, WEE1, RANGAP1, SF3B3, UBC, SNRPD1, CTPS1, RPL11, MAP3K7, PRPF40A, MARK4, STAT3, MYH9, PTK2B, TRPV4, FKBP5,
MARK1, BTK, RPL3, CAD, CAPN1, ADK, LEO1, ARRB1, AAK1, ARPC5L, TNK1, ITPR3, ONECUT1, ACTB, H1-1, ACTBL2, AFF4, NSUN2, TRIM28, BOLA2, MAPK9, NKTR, PABPC4, KIT, RBM10,
POLR1B, DBN1, GSN, H1-10, RPS7, TERF2, ARRB2, COQ8A, MTIF2, CUL5, PTK2, ACOX3, CSNK1A1L, RPLP1, CDK7, SRRM2, MAPK14, CAMK2G, AP2M1, LBR, SACK1A, CDK4, RPL12, BMP2K, POLR1A,
RPS6KA2, DHX15, H1-2, CLNS1A, PRMT1, AP2A1, EEF1A2, RBL1, RPL18, H2AX, RPL15, TUBB2A, MAP3K3, SMC6, TUBA1B, PTBP1, DDX3X, CDK3, CHEK1, CHMP4A, INSL6, CALM1, ITK, SKP2, RPN2,
CAMK2D, YWHAH, NAA10, LMNB1, IMPDH2, TNK2, TEC, C1QBP, AP3B2, SRC, EEF1A1, PABPC3, THRAP3, H2AC21, RPS13, KCNAB1, CHUK, CCNB1, BRD4, HCK, POLR1C, RIPK2, RPL26, KPNB1, SAG,
FBL, YWHAQ, SERBP1, CTNNA1, RAB11FIP5, NOP10, CTTN, ALPK3, DGKZ, MAP1B, UBA52, EPHB3, EIF2AK4, CSNK1E, AP2A2, EPB41L3, RPL35A, ARHGEF11, TUBA8, RPLP2, TUBA1A, IRS4, P4HB, PPM1B, POLR2E,
EPHB4, EEF2, RPS3A, PPIA, PRKAA1, DDX1, TANK, IGF2BP1, CCT6A, PKN1, RPL7A, HSP90AA1, HNRNPA1, PLCB2, AP2B1, CDK12

Set: CDK13
cyclin-dependent kinase 13. The protein encoded by this gene is a member of the cyclin-dependent serine/threonine protein kinase family. Members of this family are well known for their essential roles as master switches in cell cycle control. The exact function of this protein has not yet been determined, but it may play a role in mRNA processing and may be involved in regulation of hematopoiesis. Alternatively spliced transcript variants have been described.[provided by RefSeq, Dec 2009] (NCBI Entrez Gene Database, 8621)
Link: http://www.ncbi.nlm.nih.gov/gene/8621
